BIOCARTA_CREM_PATHWAY
Rattus norvegicus, MSigDB C2, Enrichment Map gene sets

Note: members projected from human orthologs

Genes (5):
Adcy1, Fhl5, Fshb, Fshr, Xpo1
